MYOM3-AS1
Homo sapiens, Enrichr library lncHUB lncRNA Co-Expression

Set type: genes whose expression correlates most with the named gene across public RNA-seq samples
Resource: https://amp.pharm.mssm.edu/lnchub/

Genes (100):
AMN, ANKS4B, ANO9, ANXA4, ARHGAP27, ARSL, BAIAP2L2, BICC1, BIVM, C12orf43, CALML4, CAPN10, CARD10, CCDC198, CDH17, CDH6, CDHR2, CDK10, CDX1, CDX2, CHDH, CLCN5, CLRN3, CLTRN, DOK4,
DYNC2LI1, EPS8L2, EPS8L3, FAT1, FCSK, FGFR4, FUT6, GALNT11, GALNT14, GGT1, GIPC2, GPR35, GRM8, GSS, HKDC1, HNF1A, HNF1B, HNF4A, HNF4G, HOXA3, IL22RA1, IL32, KANSL1L, KCP, KIF12,
LGALS2, LPIN3, LRRC19, LYG1, MACC1, MGAT4B, MTMR11, MVP, MYO15B, MYO7B, MYOM3, NEK3, NHERF4, NIT2, OCIAD2, PAPLN, PDZK1, PDZK1IP1, PKHD1, PLEKHA1, PLEKHH2, PLS1, POF1B, PRELID2, PRKAB1,
R3HDML, RNF186, RNF43, SATB2, SLC22A5, SLC39A5, SLC3A1, SLC44A3, SLCO4C1, SMTNL2, SPMIP1, STX3, SULT1C4, TINAG, TMEM139, TMEM176A, TMEM200A, TPK1, TRABD2A, TRABD2B, TRIM10, TRIM15, UGT2A3, USH1C, VIL1
